# Cytokine cytokine receptor interaction

Organism: Homo sapiens
Source: Harmonizome dataset WikiPathways Pathways 2024
Set type: pathway
Association: protein-pathway associations from curated pathways
Measurement: association by literature curation

Genes (255):
ACVR1C, CCL1, EDA, XCL2, TNFRSF1A, CCR10, GDF2, GDF11, IL17RA, CXCL1, CXCR2, TNFRSF17, NODAL, TNFRSF13B, IL10RB, GDF7, IL7R, CCL18, CCL20, LTB, TNFRSF14, CXCL14, GH2, CCR2, CXCL16,
PF4V1, TNFRSF10A, CCL28, CCL3, TNFRSF10B, TSLP, BMPR2, TPO, IL15, TNFRSF13C, NGF, IL17D, LIFR, TNFRSF11A, CCL26, CCL8, IL10, IL12RB2, GDF15, LEP, INHBE, MSTN, CCL27, IL18R1, BMP4,
IL25, IL36A, TNFRSF1B, GH1, IL18RAP, TNFSF9, CSF3R, CSF1R, CXCR1, IL20RB, PPBP, IL36RN, CSF3, IFNAR1, ANP32B, BMP3, CCR5, LTA, CCL5, IFNAR2, BMP8B, CXCL5, GDF9, IL11, GDF1,
CCL23, IL17RB, TNFRSF19, XCR1, CCL11, IL20, PF4, GHR, CXCL9, GDF10, GDF6, FASLG, ACVRL1, IL27, IL2, IL5, GDF3, CCL4, IL21R, IL34, CCL15, CX3CR1, IL7, IL22RA1, CXCL13,
CLCF1, AMH, IFNLR1, IL4R, PRLR, CSF2RB, IFNL1, IL31RA, INHBA, IL6, IL13RA1, BMP7, BMP5, IL5RA, BMP10, GDF5, ACVR2B, IL17C, IL2RB, TNFSF10, MPL, IFNB1, XCL1, CXCL2, TNFSF4,
IL15RA, TGFBR1, LEPR, IL33, CD40, IFNG, TNFRSF12A, TGFB1, CXCL10, CCR9, IL2RG, EDAR, TNFSF13B, IL4, CCR3, TGFBR2, BMPR1B, TNFSF12, INHA, IL1RN, CCL21, CCL22, BMP6, IL1R1, PRL,
BMP15, TNFRSF11B, INHBB, CD70, CXCL12, TGFB3, CCL24, CCL4L2, IL1RAP, CXCR5, CCR8, CNTFR, TNFRSF8, IL36B, IL33R, IL36R, IFNA2, IL3, IL36G, CCR1, IL26, IL2RA, IL23A, CX3CL1, CXCR4,
CCR7, IFNGR2, IL9, CCL25, CCR4, TNFRSF25, IL10RA, IL27RA, CCL2, IL20RA, CD40LG, NGFR, IL6R, IL13, TNFSF11, IL23R, IFNGR1, TGFB2, CSF2, CCL4L1, IL12RB1, IL31, IL1R2, TNFRSF18, IL38,
IL6ST, IL24, CCL13, IL11RA, CCL7, CCL19, IL17A, ACKR3, BMPR1A, ACVR1, IL17B, IL22, CCR6, CXCL6, IFNK, RELT, ACVR1B, CD27, CXCL17, IL21, TNF, IL1A, CCL14, CNTF, FAS,
IL19, IL18, AMHR2, INHBC, NFIC, CXCL11, CXCL8, TNFSF15, EPO, CXCL3, IL17RC, CSF1, LTBR, IFNW1, IL13RA2, ACKR4, LIF, IFNL2, TNFSF14, TNFRSF9, IL37, CXCR6, ACVR2A, TNFRSF4, EDA2R,
TNFRSF10C, TNFRSF21, IFNL3, IL17F, EPOR

Link: https://www.wikipathways.org/pathways/WP5473.html
